focal segmental glomerulosclerosis
Homo sapiens, Rat Genome Database disease ontology annotations

A clinicopathological syndrome or diagnostic term for a type of glomerular injury that has multiple causes, primary or secondary. Clinical features include PROTEINURIA, reduced GLOMERULAR FILTRATION RATE, and EDEMA. Kidney biopsy initially indicates focal segmental glomerular consolidation (hyalinosis) or scarring which can progress to globally sclerotic glomeruli leading to eventual KIDNEY FAILURE.

Identifier: DOID:1312
Synonyms: FGS; focal glomerular sclerosis; Focal Glomerulosclerosis; Focal Sclerosing Glomerulonephritides; Focal Sclerosing Glomerulonephritis; FSGS
Parent terms: is a glomerulosclerosis
Child terms with annotated genes: nephrotic syndrome type 2 (22); focal segmental glomerulosclerosis 1 (31); focal segmental glomerulosclerosis 2 (1); focal segmental glomerulosclerosis 5 (1); focal segmental glomerulosclerosis 6 (1); focal segmental glomerulosclerosis 7 (3); focal segmental glomerulosclerosis 8 (1); focal segmental glomerulosclerosis 9 (2); focal segmental glomerulosclerosis 3 (1); Focal Segmental Glomerulosclerosis and Neurodevelopmental Syndrome (1); Focal Segmental Glomerulosclerosis 4 (1); Salcedo Syndrome (1)
Evidence codes: EXP inferred from experiment; IAGP association of genotype and phenotype; IEP expression pattern; ISO sequence orthology; ISS sequence or structural similarity

Genes annotated directly (102):
- ACTA2 (actin alpha 2, smooth muscle): EXP from CTD PMID:20493835
- CASP9 (caspase 9): treatment, ISO PMID:28245472
- PLCE1 (phospholipase C epsilon 1): IAGP from ClinVar PMID:18975016; IAGP from ClinVar PMID:25741868
- PMM2 (phosphomannomutase 2): IAGP from ClinVar PMID:10386614
- AGTR1 (angiotensin II receptor type 1): ISO PMID:21357516
- TNFRSF1A (TNF receptor superfamily member 1A): ISO PMID:21221075
- TCTN2 (tectonic family member 2): IAGP from ClinVar PMID:25741868
- IL1B (interleukin 1 beta): ISO PMID:21412216
- RPGRIP1L (RPGRIP1 like): IAGP from ClinVar PMID:19430481
- SMARCAL1 (SNF2 related chromatin remodeling annealing helicase 1): IAGP from ClinVar PMID:11799392; IAGP from ClinVar PMID:17089404; IAGP from ClinVar PMID:25741868
- AGT (angiotensinogen): EXP from CTD PMID:19858406; ISO PMID:21357516
- SLC26A3 (solute carrier family 26 member 3): IAGP from ClinVar PMID:18847625
- CRB2 (crumbs cell polarity complex component 2): EXP from CTD; IAGP from ClinVar PMID:25557779; IAGP from ClinVar PMID:25741868
- REG1A (regenerating family member 1 alpha): IAGP from ClinVar PMID:25741868
- CD2AP (CD2 associated protein): EXP from CTD; IAGP PMID:12764198; IAGP from ClinVar PMID:18443213; 1 more
- PDSS2 (decaprenyl diphosphate synthase subunit 2): IAGP from ClinVar PMID:25741868
- C3 (complement C3): IAGP from ClinVar PMID:17634448
- MYH9 (myosin heavy chain 9): EXP from CTD PMID:18794856; IAGP from ClinVar PMID:19557653; IAGP from ClinVar PMID:24033266; 1 more
- TNFRSF1B (TNF receptor superfamily member 1B): ISO PMID:21221075
- NUP93 (nucleoporin 93): IAGP from ClinVar PMID:32581362
- NOS2 (nitric oxide synthase 2): EXP from CTD PMID:16191423
- LAMB2 (laminin subunit beta 2): IAGP from ClinVar PMID:20556798; IAGP from ClinVar PMID:25741868
- ANLN (anillin, actin binding protein): EXP from CTD; IAGP from ClinVar PMID:25741868
- STAT3 (signal transducer and activator of transcription 3): IAGP from ClinVar PMID:25741868
- MYO9A (myosin IXA): IAGP from ClinVar PMID:33412162; ISS from MouseDO
- MMP9 (matrix metallopeptidase 9): ISO PMID:19357873
- CUBN (cubilin): IAGP from ClinVar; IAGP from ClinVar PMID:25741868
- LPL (lipoprotein lipase): ISO PMID:14531811
- ACE2 (angiotensin converting enzyme 2): EXP from CTD PMID:16723697
- INF2 (inverted formin 2): EXP from CTD PMID:20023659; IAGP from ClinVar PMID:20023659; IAGP from ClinVar PMID:21866090; 2 more
- PODXL (podocalyxin like): IAGP from ClinVar PMID:25741868
- PPP3CA (protein phosphatase 3 catalytic subunit alpha): IEP PMID:26436650
- COQ2 (coenzyme Q2, polyprenyltransferase): IAGP from ClinVar PMID:25741868
- INPP5E (inositol polyphosphate-5-phosphatase E): IAGP from ClinVar PMID:25741868
- MT-TY (mitochondrially encoded tRNA tyrosine): IAGP from ClinVar PMID:31965079
- CFB (complement factor B): IAGP from ClinVar PMID:25741868; ISO PMID:17522263
- WT1 (WT1 transcription factor): IAGP from ClinVar PMID:10571943; IAGP from ClinVar PMID:18559874; IAGP from ClinVar PMID:25145932; 1 more
- MYO1E (myosin IE): EXP from CTD
- SPP1 (secreted phosphoprotein 1): EXP from CTD PMID:9294829
- CCN2 (cellular communication network factor 2): EXP from CTD PMID:17121042
- AGTR2 (angiotensin II receptor type 2): ISO PMID:21357516
- PCNA (proliferating cell nuclear antigen): EXP from CTD PMID:17121042
- CCL3 (C-C motif chemokine ligand 3): IEP PMID:17684420
- HADHB (hydroxyacyl-CoA dehydrogenase trifunctional multienzyme complex subunit beta): IAGP from ClinVar PMID:25741868
- NPHS1 (NPHS1 adhesion molecule, nephrin): EXP from CTD PMID:15942677; IAGP from ClinVar PMID:11317351; IAGP from ClinVar PMID:17211152; 4 more | disease progression, IEP PMID:21414970
- JAG1 (jagged canonical Notch ligand 1): IAGP from ClinVar PMID:16575836
- COL4A5 (collagen type IV alpha 5 chain): IAGP from ClinVar PMID:10561141; IAGP from ClinVar PMID:10752524; IAGP from ClinVar PMID:24304881
- CCL11 (C-C motif chemokine ligand 11): treatment, ISO PMID:22427838
- CEP120 (centrosomal protein 120): IAGP from ClinVar PMID:25741868
- ACTN4 (actinin alpha 4): EXP from CTD; IAGP from ClinVar PMID:16251236; IAGP from ClinVar PMID:19142020; 1 more | susceptibility, IAGP PMID:10700177
- SDCCAG8 (SHH signaling and ciliogenesis regulator SDCCAG8): IAGP from ClinVar PMID:25741868
- SCARB2 (scavenger receptor class B member 2): IAGP from ClinVar PMID:25088547; IAGP from ClinVar PMID:25741868
- ITGB4 (integrin subunit beta 4): IAGP from ClinVar PMID:25741868
- LMX1B (LIM homeobox transcription factor 1 beta): IAGP from ClinVar PMID:25741868
- NPHP1 (nephrocystin 1): IAGP from ClinVar PMID:16199547; IAGP from ClinVar PMID:25741868
- NPHS2 (NPHS2 stomatin family member, podocin): EXP from CTD PMID:15942677; IAGP from ClinVar PMID:11805166; IAGP from ClinVar PMID:12707396; 2 more
- NPHP4 (nephrocystin 4): IAGP from ClinVar PMID:25741868
- PPP3CB (protein phosphatase 3 catalytic subunit beta): IEP PMID:26436650
- CFH (complement factor H): IAGP from ClinVar PMID:16299065; IAGP from ClinVar PMID:17089378
- RAP1GAP (RAP1 GTPase activating protein): IEP PMID:24642466
- HR (HR lysine demethylase and nuclear receptor corepressor): ISO PMID:21325752
- EDN1 (endothelin 1): EXP from CTD PMID:16191423
- MYH10 (myosin heavy chain 10): EXP from CTD PMID:9678433
- COL4A4 (collagen type IV alpha 4 chain): IAGP from ClinVar; IAGP from ClinVar PMID:12028435; IAGP from ClinVar PMID:17396119; 2 more
- TGFB1 (transforming growth factor beta 1): EXP from CTD PMID:16191423
- ACTR3 (actin related protein 3): ISO PMID:18064521; ISO PMID:27251563
- LIPC (lipase C, hepatic type): ISO PMID:14531811
- PIAS1 (protein inhibitor of activated STAT 1): ISO PMID:19350281
- FN1 (fibronectin 1): EXP from CTD PMID:16191423
- BDKRB1 (bradykinin receptor B1): ISO PMID:21412216
- VWF (von Willebrand factor): IEP PMID:22295953
- ANGPT2 (angiopoietin 2): ISO PMID:16628643
- APOL1 (apolipoprotein L1): EXP from CTD; IAGP from ClinVar PMID:20635188
- ZMPSTE24 (zinc metallopeptidase STE24): EXP from CTD PMID:17152860
- ITGB3 (integrin subunit beta 3): ISO PMID:21804539
- TRIM8 (tripartite motif containing 8): IAGP from ClinVar PMID:25741868; IAGP from ClinVar PMID:33508234
- TMEM63C (transmembrane protein 63C): IEP PMID:30900988
- PAX2 (paired box 2): EXP from CTD; IAGP from ClinVar PMID:31001663
- MED28 (mediator complex subunit 28): IAGP from ClinVar PMID:25741868
- MMP2 (matrix metallopeptidase 2): ISO PMID:19357873
- CFI (complement factor I): IAGP from ClinVar PMID:18825487; IAGP from ClinVar PMID:24036952
- FAT1 (FAT atypical cadherin 1): IAGP from ClinVar PMID:25741868
- BBS2 (Bardet-Biedl syndrome 2): IAGP from ClinVar PMID:25741868
- CPLANE1 (ciliogenesis and planar polarity effector complex subunit 1): IAGP from ClinVar PMID:22425360; IAGP from ClinVar PMID:25741868
- COL4A1 (collagen type IV alpha 1 chain): EXP from CTD PMID:16191423
- EYA1 (EYA transcriptional coactivator and phosphatase 1): IAGP from ClinVar PMID:10991693
- MPV17 (mitochondrial inner membrane protein MPV17): EXP from CTD PMID:18818194
- GNAQ (G protein subunit alpha q): EXP from CTD PMID:16267159
- TNF (tumor necrosis factor): ISO PMID:21221075
- SREBF2 (sterol regulatory element binding transcription factor 2): ISO PMID:16316337
- BBS7 (Bardet-Biedl syndrome 7): IAGP from ClinVar PMID:25741868
- VLDLR (very low density lipoprotein receptor): ISO PMID:11786096
- COQ8B (coenzyme Q8B): IAGP from ClinVar PMID:25741868
- CEP290 (centrosomal protein 290): IAGP from ClinVar PMID:25741868
- CAT (catalase): ISO PMID:22443450
- TRPC6 (transient receptor potential cation channel subfamily C member 6): EXP from CTD PMID:26892346; IAGP PMID:15879175; IAGP PMID:15924139; 2 more | treatment, IAGP PMID:22980509; ISO PMID:21839714; ISO PMID:23385000
- ARHGAP24 (Rho GTPase activating protein 24): IAGP from ClinVar
- HAVCR1 (hepatitis A virus cellular receptor 1): EXP from CTD PMID:19225054
- UMOD (uromodulin): IAGP from ClinVar PMID:25741868
- SHH (sonic hedgehog signaling molecule): IEP PMID:24744439
- HSPB1 (heat shock protein family B (small) member 1): IEP PMID:21931298
- SERPINE1 (serpin family E member 1): EXP from CTD PMID:18682491 | treatment, ISO PMID:22303720

Genes annotated directly: ISS from MouseDO (4):
- CMAS (cytidine monophosphate N-acetylneuraminic acid synthetase)
- MIR193A (microRNA 193a)
- SRGAP1 (SLIT-ROBO Rho GTPase activating protein 1)
- TNFAIP2 (TNF alpha induced protein 2)

Further genes annotated to more specific terms (15):
ACE, ANXA5, APOE, AVIL, DDX41, DGKE, MT-TL1, NR3C1, NUP107, NUP205, PKD1, PLA2G7, REN, SGPL1, XPO5
